# 18722011-SuppTable2a

Organism: Homo sapiens
Source: Harmonizome dataset GeneSigDB Published Gene Signatures
Set type: PubMedID
Association: gene-PubMedID associations by PubMedID of publication reporting gene signature
Measurement: association by data aggregation

Genes (13):
- GADD45B (growth arrest and DNA damage inducible beta)
- PPP2CA (protein phosphatase 2 catalytic subunit alpha)
- DDIT3 (DNA damage inducible transcript 3)
- MAD2L1BP (MAD2L1 binding protein)
- CTBP2 (C-terminal binding protein 2)
- TSPYL2 (TSPY like 2)
- NFKBIA (NFKB inhibitor alpha)
- CYLD (CYLD lysine 63 deubiquitinase)
- RB1CC1 (RB1 inducible coiled-coil 1)
- CDC42 (cell division cycle 42)
- CAPN1 (calpain 1)
- BTG3 (BTG anti-proliferation factor 3)
- SON (SON DNA and RNA binding protein)

Study: PMID:18722011
Link: http://genesigdb.org/genesigdb/signaturedetail.jsp?signatureId=18722011-SuppTable2a
